Organism: Rattus norvegicus
Source: Rat Genome Database disease ontology annotations
Evidence codes: ISO sequence orthology

Genes annotated directly (9):
- Taf13 (TATA-box binding protein associated factor 13): ISO from ClinVar PMID:25741868
- Aspm (assembly factor for spindle microtubules): ISO from ClinVar PMID:16199547; ISO PMID:18452193; ISO PMID:19770472
- Knl1 (kinetochore scaffold 1): ISO PMID:22983954
- Cpap (centrosome assembly and centriole elongation protein): ISO PMID:16900296
- Wdr62 (WD repeat domain 62): ISO PMID:22308068; ISO PMID:25303973; ISO from ClinVar PMID:25741868
- Cdk5rap2 (CDK5 regulatory subunit associated protein 2): ISO from ClinVar
- Mcph1 (microcephalin 1): ISO from ClinVar PMID:16199547; ISO PMID:20978018; ISO PMID:22775483
- Cit (citron rho-interacting serine/threonine kinase): ISO from ClinVar PMID:25741868
- Zfp335 (zinc finger protein 335): ISO from ClinVar PMID:25741868

Further genes annotated to more specific terms (21):
- Copb2 (coat protein complex I subunit beta 2)
- Mfsd2a (MFSD2 lysolipid transporter A, lysophospholipid)
- Ncaph (non-SMC condensin I complex, subunit H)
- Stil (STIL, centriolar assembly protein)
- Cep135 (centrosomal protein 135)
- Cenpe (centromere protein E)
- Cdk6 (cyclin-dependent kinase 6)
- Kif14 (kinesin family member 14)
- Trappc14 (trafficking protein particle complex subunit 14)
- Cep152 (centrosomal protein 152)
- Ncapd3 (non-SMC condensin II complex, subunit D3)
- Mfsd8 (major facilitator superfamily domain containing 8)
- Phc1 (polyhomeotic homolog 1)
- Ncapd2 (non-SMC condensin I complex, subunit D2)
- Sass6 (SAS-6 centriolar assembly protein)
- Pdcd6ip (programmed cell death 6 interacting protein)
- Rrp7a (ribosomal RNA processing 7 homolog A)
- Nup37 (nucleoporin 37)
- Ankle2 (ankyrin repeat and LEM domain containing 2)
- Bub1 (BUB1 mitotic checkpoint serine/threonine kinase)
- Cdk4 (cyclin-dependent kinase 4)

Disease: autosomal recessive primary microcephaly
A primary microcephaly characterized by microcephaly present at birth, where the brain is small but has normal architecture, and nonprogressive mental retardation that has material basis in an autosomal recessive mutation.
Identifier: DOID:0070296
Synonyms: MCPH; microcephalia vera; microcephaly vera; primary hereditary microcephaly; true microcephaly
Parent terms: is a autosomal recessive disease; is a primary microcephaly
Child terms with annotated genes: primary autosomal recessive microcephaly 20 (1); primary autosomal recessive microcephaly 21 (1); primary autosomal recessive microcephaly 22 (1); primary autosomal recessive microcephaly 23 (1); primary autosomal recessive microcephaly 24 (1); primary autosomal recessive microcephaly 25 (1); primary autosomal recessive microcephaly 28 (1); primary autosomal recessive microcephaly 29 (1); primary autosomal recessive microcephaly 30 (1); primary autosomal recessive microcephaly 31 (1); primary autosomal recessive microcephaly 15 (1); primary autosomal recessive microcephaly 7 (1); primary autosomal recessive microcephaly 14 (1); primary autosomal recessive microcephaly 5 (2); primary autosomal recessive microcephaly 19 (1); primary autosomal recessive microcephaly 8 (1); primary autosomal recessive microcephaly 13 (1); primary autosomal recessive microcephaly 12 (1); primary autosomal recessive microcephaly 1 (2); primary autosomal recessive microcephaly 3 (1); primary autosomal recessive microcephaly 11 (1); primary autosomal recessive microcephaly 17 (1); primary autosomal recessive microcephaly 16 (1); primary autosomal recessive microcephaly 6 (1); primary autosomal recessive microcephaly 4 (1); primary autosomal recessive microcephaly 9 (1); primary autosomal recessive microcephaly 2 with or without cortical malformations (1); primary autosomal recessive microcephaly 10 (1)
